microRNA set: ethanolamine kinase activity (GO:0004305)
Species: Mus musculus
Database: miEAA, GO Annotations indirect mature

microRNAs (8):
- mmu-miR-34b-5p
- mmu-miR-301b-3p
- mmu-miR-335-3p
- mmu-miR-19b-3p
- mmu-miR-26a-5p
- mmu-miR-362-5p
- mmu-miR-15a-5p
- mmu-miR-17-5p
